Chronic Lymphocytic Leukemia/Small Lymphocytic Lymphoma
Homo sapiens, DisGeNET, all sources

UMLS: C1302547
Class: Neoplastic Process

Score below 0.1, mostly text-mined (42):
CCND1, BCL2, BTK, SLC35B2, NAT1, ANPEP, PRDM1, CCND2, CDR2, FCER2, CXCR3, GSTP1, GSTT1, IL1A, IL1B, IL1RN, IL2, IL3RA, IL6, IL10, ITGA4, LAIR1, MYC, MYD88, NOTCH1,
NOTCH2, PIM1, CCL5, TNF, TP53, TRAF2, ZAP70, IKZF2, IGHV3OR16-7, IGHV3-69-1, RTEL1, AICDA, NOD2, LOC390714, LOC102723407, LOC102724971, LOC105379528
